# carnitine biosynthetic process (GO:0045329)

Organism: Mus musculus
Source: miEAA, GO Annotations indirect mature

microRNAs (23):
mmu-miR-295-3p, mmu-miR-150-5p, mmu-miR-302a-3p, mmu-miR-5125, mmu-miR-291a-3p, mmu-miR-743b-3p, mmu-miR-377-3p, mmu-miR-340-5p, mmu-miR-294-3p, mmu-miR-770-5p, mmu-miR-767, mmu-miR-302b-3p, mmu-miR-105, mmu-miR-1981-5p, mmu-miR-743a-3p, mmu-miR-19b-3p, mmu-miR-19a-3p, mmu-miR-302d-3p, mmu-miR-3110-5p, mmu-miR-669n, mmu-miR-1843a-5p, mmu-miR-5127, mmu-miR-1971
